Organism: Mus musculus
Source: Gene Ontology annotations
Aspect: biological process
Evidence codes: IBA biological aspect of ancestor; IEA electronic annotation; ISO sequence orthology; ISS sequence or structural similarity; NAS non-traceable author statement

Genes annotated directly (29):
- Actb (actin, beta): involved in, NAS PMID:14966270
- Actl6a (actin-like 6A): involved in, NAS PMID:14966270
- Atr (ataxia telangiectasia and Rad3 related): involved in, NAS PMID:11721054
- Atrip (ATR interacting protein): involved in, NAS PMID:11721054
- Brd8 (bromodomain containing 8): involved in, NAS PMID:14966270
- Dek (DEK proto-oncogene): acts upstream of or within, ISO | involved in, IBA; IEA
- Dmap1 (DNA methyltransferase 1-associated protein 1): involved in, NAS PMID:14966270
- Ep400 (E1A binding protein p400): involved in, NAS PMID:14966270
- Epc1 (enhancer of polycomb homolog 1): involved in, NAS PMID:14966270
- Epc2 (enhancer of polycomb homolog 2): involved in, NAS PMID:14966270
- Ing3 (inhibitor of growth family, member 3): involved in, NAS PMID:14966270
- Kat5 (K(lysine) acetyltransferase 5): involved in, NAS PMID:14966270
- Mbtd1 (mbt domain containing 1): involved in, NAS PMID:14966270
- Meaf6 (MYST/Esa1-associated factor 6): involved in, NAS PMID:14966270
- Morf4l1 (mortality factor 4 like 1): involved in, NAS PMID:14966270
- Morf4l2 (mortality factor 4 like 2): involved in, NAS PMID:14966270
- Mrgbp (MRG/MORF4L binding protein): involved in, NAS PMID:14966270
- Pml (promyelocytic leukemia): involved in, ISS; IEA; ISO
- Ppp4c (protein phosphatase 4, catalytic subunit): involved in, IEA; ISO
- Ppp4r2 (protein phosphatase 4, regulatory subunit 2): involved in, ISO
- Ppp4r3a (protein phosphatase 4 regulatory subunit 3A): involved in, IBA
- Ppp4r3b (protein phosphatase 4 regulatory subunit 3B): involved in, IBA; IEA; ISO
- Ppp4r3c1 (protein phosphatase 4 regulatory subunit 3C1): involved in, IBA
- Ppp4r3c2 (protein phosphatase 4 regulatory subunit 3C2): involved in, IBA
- Ruvbl1 (RuvB-like AAA ATPase 1): involved in, NAS PMID:14966270
- Ruvbl2 (RuvB-like AAA ATPase 2): involved in, NAS PMID:14966270
- Trrap (transformation/transcription domain-associated protein): involved in, NAS PMID:14966270
- Vps72 (vacuolar protein sorting 72): involved in, NAS PMID:14966270
- Yeats4 (YEATS domain containing 4): involved in, NAS PMID:14966270

Complexes and other annotated entities (2):
- ATR-ATRIP DNA damage-sensing kinase complex: involved in, NAS PMID:11721054
- NuA4 histone acetyltransferase complex: involved in, NAS PMID:14966270

Further genes annotated to more specific terms (124):
Rad51, Wdr48, Ercc6, Abl1, Recql5, Dpf1, Mrnip, Uchl4, Slf1, Sirt1, Uchl3, Fh1, Rnf169, Hmga2, Chek1, Rif1, Timeless, Bcl7c, Pnkp, Rad50, Pot1b, C1qbp, Fbh1, Pot1a, Fmn2,
Phf10, Smarcb1, Spire2, Dpf2, Hsf1, Kmt5a, Smarcc1, Bcl7b, Crebbp, Shld3, Smarcc2, Peli1, Hdgfl2, Pias4, Cgas, Tex15, Wrap53, Pbrm1, Ddx11, Senp3, Polq, Smchd1, Smarcd3, Slf2, Ube2v2,
Rpa2, Dpf3, Blm, Parpbp, Firrm, Spidr, Kmt5c, Nsd2, Nudt16l1, Kdm1a, Shld1, Skp2, Fus, Usp51, Terf2ip, Atm, Zcwpw1, Mgmt, Smarce1, Mre11a, Top2b, Ooep, Ube2n, Smarca2, Mdc1,
Was, Kdm4d, Prmt1, Ogg1, Helq, Setd2, Radx, Rnf126, Smarcd1, Dyrk1a, Parp1, Rnf8, Helb, Csnk2a1, Actl6b, Nbn, Setmar, Zfp365, Klhl15, Parp3, Ubqln4, Bcl7a, Mad2l2, Sirt6, Smarcd2,
Aunip, Kmt5b, Otub1, Prkdc, Arid1a, Trp53bp1, Khdc3, Gfi1, Rtel1, Brd7, Smarca4, Fancb, Arid2, Spire1, Plk1, Shld2, Actr2, Twist1, Ager, Foxm1, H2ax, Cyren, Fignl1, Rad51ap1

GO term: regulation of double-strand break repair
Any process that modulates the frequency, rate or extent of double-strand break repair.
Identifier: GO:2000779
Parent terms: is a regulation of DNA repair
Regulates: regulates double-strand break repair
Child terms with annotated genes: regulation of double-strand break repair via homologous recombination (87); negative regulation of double-strand break repair (41); positive regulation of double-strand break repair (103); regulation of double-strand break repair via nonhomologous end joining (29)
